microRNA set: Toxicity of botulinum toxin type D (BoNT/D)
Species: Homo sapiens
Database: miEAA, miRPathDB Reactome mature

microRNAs (1):
hsa-miR-4663
